Drugs and their targets in the Therapeutic Target Database (DSigDB)
Organism: Homo sapiens
Each line gives the genes, then the name.

inhibitor of HSD17B1 -> 16-isobutylidene-estradiol
inhibitor of HSD17B1 -> CHEMBL469227
inhibitor of HSD17B1 -> 6-Ketoestrone
inhibitor of HSD17B1 -> CHEMBL570110
inhibitor of HSD17B1 -> SureCN12379559
inhibitor of HSD17B1 -> SureCN12379575
inhibitor of HSD17B1 -> SureCN12379723
inhibitor of HSD17B1 -> SureCN12379570
inhibitor of HSD17B1 -> CHEMBL570102
inhibitor of HSD17B1 -> SureCN12379521
inhibitor of HSD17B1 -> CHEMBL573003
inhibitor of HSD17B1 -> CHEMBL467151
inhibitor of HSD17B1 -> SureCN3020903
inhibitor of HSD17B1 -> CHEMBL1099312
inhibitor of HSD17B1 -> SureCN1180306
inhibitor of HSD17B1 -> CHEMBL529446
inhibitor of HSD17B1 -> SureCN1180078
inhibitor of HSD17B1 -> SureCN1180505
inhibitor of HSD17B1 -> SureCN12379530
inhibitor of HSD17B1 -> SureCN12379557
inhibitor of HSD17B1 -> SureCN12379498
inhibitor of HSD17B1 -> SureCN12379481
inhibitor of HSD17B1 -> SureCN12379631
inhibitor of HSD17B1 -> SureCN1181010
inhibitor of HSD17B1 -> SureCN12379730
inhibitor of HSD17B1 -> 16-isobutylidene-estrone
inhibitor of HSD17B1 -> CHEMBL570595
inhibitor of HSD17B1 -> SureCN12379372
inhibitor of HSD17B1 -> 6-oxo-16-formyl-estrone
inhibitor of HSD17B1 -> SureCN3013447
inhibitor of HSD17B1 -> SureCN12379478
inhibitor of HSD17B1 -> CHEMBL576682
inhibitor of HSD17B1 -> DNC006174
inhibitor of HSD17B1 -> SureCN12379373
inhibitor of HSD17B1 -> SureCN12379495
inhibitor of HSD17B1 -> 16-(pyridin-2-yl)methyl-estradiol
inhibitor of HSD17B1 -> CHEMBL1096026
inhibitor of HSD17B1 -> CHEMBL583520
inhibitor of HSD17B1 -> CHEMBL583519
inhibitor of HSD17B1 -> CHEMBL1097016
